Relations of Homo sapiens POLG2 in MSigDB transcription factor motif sets, through Pathway Commons

POLG2 has its expression controlled by BPTF; NFIL3; PAX4; POU2F1; RUNX1; TCF3; ZHX2.